Organism: Homo sapiens
Source: Harmonizome dataset HPO Gene-Disease Associations
Set type: phenotype
Association: gene-phenotype associations by mapping disease genes to disease phenotypes
Measurement: association by data aggregation

Genes (12):
CEP152, C19orf12, MAOA, GLDC, WDR62, AMT, GCSH, KNL1, PLA2G6, CREBBP, AFF2, DNMT1

Gene list: impulsivity
Link: http://compbio.charite.de/hpoweb/showterm?id=HP:0100710
